fatal familial insomnia
Xenopus tropicalis, Alliance of Genome Resources disease annotations

A prion disease that is characterized by insomnia, hallucinations, dementia and death, located in the brain.

Identifier: DOID:0050433
Synonyms: familial fatal insomnias; FFI
Parent terms: is a prion disease; is a Sleep Initiation and Maintenance Disorders
Evidence codes: IEA electronic annotation

Associated genes (2):
- prnp (prion protein): implicated via orthology, IEA based on PRNP (Hsa), Prnp (Mmu)
- nefl (neurofilament light chain): marker via orthology, IEA based on NEFL (Hsa)
